# synaptic vesicle maturation

Organism: Homo sapiens
Source: Harmonizome dataset GO Biological Process Annotations 2015
Set type: biological process

Steps required to form an initiated synaptic vesicle into a fully formed and transmissible synaptic vesicle. (Gene Ontology, GO_0016188)

Genes (8):
DLG4 PICALM RAB3A SNAPIN STXBP1 SYP UNC13A ZDHHC15

Link: http://amigo.geneontology.org/amigo/term/GO:0016188
